Organism: Drosophila melanogaster
Source: Gene Ontology annotations
Aspect: biological process
Evidence codes: IMP mutant phenotype

Genes annotated directly (1):
- Cyp301a1 (Cytochrome P450 301a1): involved in, IMP PMID:22574182

GO term: tergite morphogenesis
The process in which the anatomical structures of the tergite are generated and organized. The tergite is the primary plate or sclerite forming the dorsal surface of any insect body segment.
Identifier: GO:0007490
Parent terms: is a post-embryonic animal morphogenesis; part of histoblast morphogenesis
